GO term: angiogenesis involved in coronary vascular morphogenesis
Species: Homo sapiens
Database: Gene Ontology annotations
Description: Blood vessel formation in the heart when new vessels emerge from the proliferation of pre-existing blood vessels.
Identifier: GO:0060978
Synonyms: angiogenesis involved in cardiac vascular morphogenesis; angiogenesis involved in heart vascular morphogenesis; coronary blood vessel angiogenesis; coronary vasculature angiogenesis
Parent terms: is a angiogenesis; part of coronary vasculature morphogenesis
Child terms with annotated genes: cell migration involved in coronary angiogenesis (1)
Aspect: biological process
Evidence codes: IEA electronic annotation; ISS sequence or structural similarity

Genes annotated directly (3):
- FGF2 (fibroblast growth factor 2): involved in, IEA
- NRP1 (neuropilin 1): involved in, IEA; ISS PMID:24401374
- TGFBR1 (transforming growth factor beta receptor 1): involved in, ISS (occurs in coronary capillary); IEA

Further genes annotated to more specific terms (1):
PDGFRB
